male germ cell nucleus
Canis lupus familiaris, Gene Ontology annotations

The nucleus of a male germ cell, a reproductive cell in males.

Identifier: GO:0001673
Synonyms: male germ-cell nucleus
Parent terms: is a germ cell nucleus
Aspect: cellular component
Evidence codes: IBA biological aspect of ancestor; IEA electronic annotation

Genes annotated directly (1):
- TNP1 (transition protein 1): is active in, IBA | located in, IEA

Genes annotated directly: located in, IEA (10):
- ACTL7A (actin like 7A)
- H2AX (H2A.X variant histone)
- HSPA2 (heat shock protein family A (Hsp70) member 2)
- MLH1 (mutL homolog 1)
- REC8 (REC8 meiotic recombination protein)
- SYCP1 (synaptonemal complex protein 1)
- TCFL5 (transcription factor like 5)
- TERF2 (telomeric repeat binding factor 2)
- TOPBP1 (DNA topoisomerase II binding protein 1)
- TRIP13 (thyroid hormone receptor interactor 13)
